Organism: Homo sapiens
Source: Harmonizome dataset GeneSigDB Published Gene Signatures
Set type: PubMedID
Association: gene-PubMedID associations by PubMedID of publication reporting gene signature
Measurement: association by data aggregation

Genes (88):
ECM1, IGF1, LOXL2, LRRC15, POSTN, PICALM, TGFBI, NNMT, COL3A1, NT5E, CDV3, ADGRG2, FBN1, THBS2, PALLD, TMPO, AEBP1, GTF2I, SNAI2, DHX9, ACTA2, PMP22, SMARCA2, TGFB1I1, THBS1,
PRPF6, APP, COL5A2, CILP, SDC2, SPARC, VCAM1, CRISPLD2, TIMP3, C6orf62, PLAU, TMEM158, MMP11, IGFBP6, NBL1, CALR, OMD, SMC3, RRM1, FN1, COL11A1, SFRP4, C1QTNF3, COPA, PTN,
PRKAR1A, NUAK1, PRRX1, EPRS1, EFEMP1, UPK3B, COL10A1, OLFML2B, CXCL12, RGS2, LUM, EDNRA, COL5A1, COL6A3, MBNL2, TAGLN, LOXL1, CLIC4, PDLIM3, SULF1, VCAN, ACTG2, MFAP5, NID2, BGN,
FGFR1, COL1A2, COL1A1, FAP, CDH11, COL8A1, CTSK, CALD1, LOX, ITGB4, CALB2, INHBA, EPYC

Gene set: 17346539-Table2
Study: PMID:17346539
Link: http://genesigdb.org/genesigdb/signaturedetail.jsp?signatureId=17346539-Table2
